# clear cell adenocarcinoma cell

Organism: Homo sapiens
Source: Harmonizome dataset TISSUES Text-mining Tissue Protein Expression Evidence Scores
Set type: tissue
Association: protein-tissue associations from automated text-mining of biomedical literature
Measurement: association by text-mining

A rare malignant tumor of the female genital tract, resembling a renal cell carcinoma and containing tubules or small cysts with some cells that are hobnail-shaped and others whose cytoplasm is clear, containing abundant glycogen and inconspicuous stroma. It may occur in the ovary, uterus, cervix, or vagina. (BRENDA Tissue and Enzyme Source Ontology, BTO_0002787)

Genes (31):
TMCC2, ARID1A, POU6F1, PIK3CA, MAD2L2, GPC3, PPM1D, BAG3, TAF8, APPL1, GPX3, HNF1B, MTOR, ANGPT4, CHEK1, SLC49A4, BACE1, TYMP, ANPEP, FSHR, HBEGF, MMP14, RNF112, H2AX, MMP7,
TERT, TOP1, IGF2, MUC1, CDK2, BIRC5
